# CYTH3

Organism: Homo sapiens
Source: miEAA, NPInter mature

microRNAs (16):
hsa-miR-1299, hsa-miR-19a-3p, hsa-miR-19b-1-5p, hsa-miR-19b-2-5p, hsa-miR-337-3p, hsa-miR-4251, hsa-miR-4303, hsa-miR-4329, hsa-miR-548a-3p, hsa-miR-548e-3p, hsa-miR-548f-3p, hsa-miR-548x-3p, hsa-miR-553, hsa-miR-580-3p, hsa-miR-582-3p, hsa-miR-889-3p
